Organism: Homo sapiens
Source: miEAA, GO Annotations indirect mature

microRNAs (1):
- hsa-miR-26b-5p

microRNA set: positive regulation of amino acid transport (GO:0051957)
